NAD+-protein-serine ADP-ribosyltransferase activity
Xenopus laevis, Gene Ontology annotations

Catalysis of the reaction: L-seryl-[protein] + NAD+ = H+ + nicotinamide + O-(ADP-D-ribosyl)-L-seryl-[protein].

Identifier: GO:0140805
Parent terms: is a NAD+-protein mono-ADP-ribosyltransferase activity
Aspect: molecular function
Evidence codes: IEA electronic annotation; ISS sequence or structural similarity

Genes annotated directly (1):
- parp1.L (poly(ADP-ribose) polymerase 1 L homeolog): enables, ISS; IEA
